GO term: L-cysteine catabolic process
Species: Pseudomonas aeruginosa PAO1
Database: Gene Ontology annotations
Description: The chemical reactions and pathways resulting in the breakdown of L-cysteine.
Identifier: GO:0019448
Synonyms: L-cysteine breakdown; L-cysteine catabolism; L-cysteine degradation
Parent terms: is a sulfur amino acid catabolic process; is a amino acid catabolic process; is a proteinogenic amino acid catabolic process
Aspect: biological process
Evidence codes: IEA electronic annotation

Genes annotated directly (2):
- PA3667 (cysteine desulfurase): involved in, IEA
- PA1061 (hypothetical protein): involved in, IEA
